# lactate dehydrogenase activity

Organism: Xenopus tropicalis
Source: Gene Ontology annotations
Aspect: molecular function
Evidence codes: IEA electronic annotation

Catalysis of the reaction: lactate + NAD+ = H+ + NADH + pyruvate.

Genes annotated directly (1):
- ldhd (lactate dehydrogenase D): enables, IEA

Further genes annotated to more specific terms (3):
ldha, ldhb, uevld

Identifier: GO:0004457
Parent terms: is a oxidoreductase activity, acting on CH-OH group of donors
Child terms with annotated genes: D-lactate dehydrogenase activity (1); L-lactate dehydrogenase activity (3)
